# Celiac Disease

Organism: Homo sapiens
Source: miEAA, HMDD precursor

microRNAs (9):
- hsa-mir-1290
- hsa-mir-17
- hsa-mir-192
- hsa-mir-30a
- hsa-mir-31
- hsa-mir-449a
- hsa-mir-551a
- hsa-mir-551b
- hsa-mir-638
